# NONHSAG004922

Organism: Homo sapiens
Source: miEAA, NPInter mature

microRNAs (5):
hsa-miR-141-3p hsa-miR-370-3p hsa-miR-6893-3p hsa-miR-200a-5p hsa-miR-224-5p
